Organism: Homo sapiens
Source: DSigDB
Evidence: approved drug, ChEMBL activity

Targets (4):
- CYP1A2 (cytochrome P450 family 1 subfamily A member 2)
- CYP2C9 (cytochrome P450 family 2 subfamily C member 9)
- CYP2D6 (cytochrome P450 family 2 subfamily D member 6 (gene/pseudogene))
- CYP3A4 (cytochrome P450 family 3 subfamily A member 4)

Compound: linezolid
